# Silicosis

Organism: Homo sapiens
Source: Harmonizome dataset DisGeNET Gene-Disease Associations
Set type: disease
Association: gene-disease associations curated from genetic association studies
Measurement: genetic association by data aggregation from genome-wide association and other genetic association studies

A pneumoconiosis that is an inflammation and scarring of the uper lobes of the lungs causing nodular lesions resulting from inhalation of silica, quartz or slate particles. (Human Disease Ontology, DOID_10325)

Genes (110):
ACE, ACE2, AGT, AGTR1, AHR, AKT1, ANGPT1, APOA1, ARG1, ARHGDIA, ARPC2, ATF3, ATM, BBC3, BMP7, C4A, C4B, C4B_2, CASP1, CASP3, CASP8, CCL2, CCL7, CD36, CD44,
CENPB, CHIA, CPM, CPSF6, CREB1, CRP, CSF2, CXCL10, CXCL8, CXCR2, DSP, EGR1, ELN, ERRFI1, ESR1, FAM13A, FAS, FASLG, FN1, FSTL1, GAS6, GSTP1, HECTD1, HGF, HLA-DPB1,
HLA-DQB1, HLA-DRB1, HMGB1, HNRNPA3, IFNG, IGLL5, IL10, IL12B, IL17A, IL17F, IL1A, IL1B, IL1RN, IL4, IL6, INTS4, JUN, KRAS, MARCO, MBL2, MGMT, MMP1, MMP13, MMP2, MMRN1,
MSC, MT-CO2, MUC1, NFKB1, NLRP3, NOS2, NPNT, PDZRN4, PPARG, PPP1CB, PPP1R13B, PRB1, PRKCB, PTEN, PTGS2, REN, SCGB1A1, SDC2, SELL, SFTPD, SIGMAR1, SLC11A1, TEK, TGFB1, TIMP1,
TLR4, TLR9, TM7SF2, TNF, TNFRSF6B, TP53, WNT3, ZC3H12A, ZC3H4, ZEB1

Link: https://www.disgenet.org/browser/0/1/0/C0037116
